# Endothelial Cell Heart CL:0000115

Organism: Mus musculus
Source: Enrichr library Tabula Muris
Set type: marker genes of a cell type
Resource: https://tabula-muris.ds.czbiohub.org/

Genes (81):
- Ablim3 (actin binding LIM protein family, member 3)
- Aplnr (apelin receptor)
- Apold1 (apolipoprotein L domain containing 1)
- Aqp1 (aquaporin 1)
- Aqp7 (aquaporin 7)
- Arhgef15 (Rho guanine nucleotide exchange factor 15)
- Btnl9 (butyrophilin-like 9)
- C1qtnf9 (C1q and tumor necrosis factor related protein 9)
- Cav1 (caveolin 1, caveolae protein)
- Cav2 (caveolin 2)
- Ccdc85a (coiled-coil domain containing 85A)
- Cd300lg (CD300 molecule like family member G)
- Cd38 (CD38 antigen)
- Cd93 (CD93 antigen)
- Cdh5 (cadherin 5)
- Ceacam1 (CEA cell adhesion molecule 1)
- Cldn5 (claudin 5)
- Clic5 (chloride intracellular channel 5)
- Cmtm8 (CKLF-like MARVEL transmembrane domain containing 8)
- Cyp4b1 (cytochrome P450, family 4, subfamily b, polypeptide 1)
- Cyyr1 (cysteine and tyrosine-rich protein 1)
- Ecscr (endothelial cell surface expressed chemotaxis and apoptosis regulator)
- Egfl7 (EGF-like domain 7)
- Emcn (endomucin)
- Esam (endothelial cell-specific adhesion molecule)
- Ets1 (Ets proto-oncogene 1, transcription factor)
- F11r (F11 receptor)
- Fabp4 (fatty acid binding protein 4, adipocyte)
- Flt1 (FMS-like tyrosine kinase 1)
- Gimap4 (GTPase, IMAP family member 4)
- Gimap6 (GTPase, IMAP family member 6)
- Gng11 (guanine nucleotide binding protein (G protein), gamma 11)
- Gpihbp1 (GPI-anchored HDL-binding protein 1)
- Gpr4 (G protein-coupled receptor 4)
- Hspa12b (heat shock protein family A (Hsp70) member 12B)
- Icam2 (intercellular adhesion molecule 2)
- Itga6 (integrin alpha 6)
- Jam2 (junction adhesion molecule 2)
- Kank3 (KN motif and ankyrin repeat domains 3)
- Kcna5 (potassium voltage-gated channel, shaker-related subfamily, member 5)
- Kdr (kinase insert domain protein receptor)
- Lims2 (LIM and senescent cell antigen like domains 2)
- Mcf2l (mcf.2 transforming sequence-like)
- Meox2 (mesenchyme homeobox 2)
- Mgll (monoglyceride lipase)
- Mmrn2 (multimerin 2)
- Myct1 (myc target 1)
- Myo10 (myosin X)
- Nherf2 (NHERF family PDZ scaffold protein 2)
- Nos3 (nitric oxide synthase 3, endothelial cell)
- Palmd (palmdelphin)
- Pde2a (phosphodiesterase 2A, cGMP-stimulated)
- Pecam1 (platelet/endothelial cell adhesion molecule 1)
- Pitpnc1 (phosphatidylinositol transfer protein, cytoplasmic 1)
- Podxl (podocalyxin-like)
- Rbp7 (retinol binding protein 7, cellular)
- Ppp1r16b (protein phosphatase 1, regulatory subunit 16B)
- Ptprb (protein tyrosine phosphatase receptor type B)
- Rasgrp3 (RAS, guanyl releasing protein 3)
- Rasip1 (Ras interacting protein 1)
- Robo4 (roundabout guidance receptor 4)
- S1pr1 (sphingosine-1-phosphate receptor 1)
- Cd36 (CD36 molecule)
- Scarb1 (scavenger receptor class B, member 1)
- Sema7a (sema domain, immunoglobulin domain (Ig), and GPI membrane anchor, (semaphorin) 7A)
- Sgk1 (serum/glucocorticoid regulated kinase 1)
- Sh2d3c (SH2 domain containing 3C)
- Slc28a2 (solute carrier family 28 (sodium-coupled nucleoside transporter), member 2)
- Sox17 (SRY (sex determining region Y)-box 17)
- Sox18 (SRY (sex determining region Y)-box 18)
- Srgn (serglycin)
- Tcf15 (transcription factor 15)
- Thrsp (thyroid hormone responsive)
- Tie1 (tyrosine kinase with immunoglobulin-like and EGF-like domains 1)
- Timp4 (tissue inhibitor of metalloproteinase 4)
- Tinagl1 (tubulointerstitial nephritis antigen-like 1)
- Tmem88 (transmembrane protein 88)
- Tspan13 (tetraspanin 13)
- Tspan7 (tetraspanin 7)
- Unc45b (unc-45 myosin chaperone B)
- Ushbp1 (USH1 protein network component harmonin binding protein 1)
